# NADP+ binding

Organism: Arabidopsis thaliana
Source: Gene Ontology annotations
Aspect: molecular function
Evidence codes: IDA direct assay; IEA electronic annotation

Binding to the oxidized form, NADP+, of nicotinamide-adenine dinucleotide phosphate, a coenzyme involved in many redox and biosynthetic reactions.

Genes annotated directly (3):
- AKR4C8 (NAD(P)-linked oxidoreductase superfamily protein): enables, IDA PMID:19616008
- AT2G19940 (Putative N-acetyl-gamma-glutamyl-phosphate reductase): enables, IEA
- ChlAKR (NAD(P)-linked oxidoreductase superfamily protein): enables, IDA PMID:19616008

Identifier: GO:0070401
Synonyms: NADP (oxidized) binding; oxidized NADP binding; oxidized nicotinamide adenine dinucleotide phosphate binding
Parent terms: is a anion binding; is a NADP binding
